Octopamine hydrochloride
Homo sapiens, DSigDB

Evidence: PubChem bioassay activity

Targets (5):
- TAAR1 (trace amine associated receptor 1)
- DRD2 (dopamine receptor D2)
- MAP3K3 (mitogen-activated protein kinase kinase kinase 3)
- DRD1 (dopamine receptor D1)
- F11 (coagulation factor XI)
